# ZKSCAN7 (zinc finger with KRAB and SCAN domains 7)

Organism: Homo sapiens
Source: ChEA3 tissue library, lung
Content: genes co-expressed with the factor in samples of this tissue

Co-expressed genes (300):
RP3-369A17.2, MCRIP2P1, MED28P7, PTMAP4, OFD1P6Y, RP11-775L16.1, CTD-3006G17.2, RP5-1174J21.1, UBE2Q2P2, AC007325.1, RP11-738O11.13, RPL23AP17, SPECC1L-ADORA2A, CUBN, RPL23AP41, GFRAL, CTD-2623N2.3, RPL29P12, RP1-283E3.4, TAT, ARHGAP42P5, ZNF736P1Y, HSPE1P2, CCL28, RP11-97F8.1,
PMP2, DEFB133, RP11-113K21.1, AC080002.1, RPS3P1, RP11-585K6.2, XRCC6P1, AC027612.1, HLA-L, TRMT112P1, AC007387.2, RPL23AP15, MS4A5, SLC10A1, ZNF555, TIAM2, RP5-882O7.1, ASMT, TERB1, PTCHD3P2, BEAN1, GPR26, NOTO, TSPYL3, MDS2,
AC066692.3, RP11-485M7.1, RP11-298A10.1, CTD-2036J7.1, CH17-333M13.1, DGKB, KLF2P1, SMCO1, TCTN2, RP11-744K17.8, SLC22A24, RPL23AP61, COX4I1P2, TERB2, CEP164P1, KCNA7, MYOM3, LAIR2, LIX1L, RP11-466F5.6, SMIM35, PGAM2, RPL32P33, PPP2R2D, RP11-114G11.3,
HSFY2, RP11-544A12.5, ABRAXAS1, ZNF583, PABPC5, LRRC74BNL, SRGAP3, MYLK4, LRRC77P, AC131263.1, SLC7A14, PLG, KRT42P, RMC1, CTB-167G5.6, ZKSCAN3, RP11-218F4.2, SHISAL2A, SLC17A7, ZNF558, ZNF383, ZNF71, POLR1HASP, LRRC7, LCE1A,
PGA4, MTND1P10, TPO, MGAT4EP, ARHGAP28, PRR13P1, ZNF813, RP11-507M3.1, RNF175, SYNPR, RPS8P6, DISC1, EEF1GP3, CDH18, FAM91A3P, ZIK1P1, IGKV1D-42, PIWIL1, CDH8, RPL23AP3, MYL10, ZNF677, UNC119, GTF2IP12, RP11-551L14.4,
SERPINA10, B3GALT1, AC073072.1, TBC1D26, PLA2G2D, CACNG1, RP11-353N4.5, VSTM2B, TMEM191C, RFTN2, DAB1, RP11-505K9.4, CSPG4P13, NPHP3, C17orf75, NR1I3, MKRN2OS, AC087163.2, AC073072.7, SIGLEC10, ZNF785, GRIP2, SEC22B, GOLGA8IP, RP11-630I5.1,
TYRO3, UNC13C, HNRNPA1P4, RP11-1094M14.1, MYH7, ZNF154, ZNF345, GFOD2, RGS9, ZNF766, MLYCD, METTL6, CR848007.2, AL596220.1, LINC03124, ZFP90, RBM4, KRTAP5-11, CSPG4P5, RP11-111F5.5, ZNF717, CYP4F30P, ZNF778, ZC3H10, ZNF16,
EIF4ENIF1, DPPA2P3, ADIPOQ, UMOD, AL353662.1, ZNF529, ZNF20, ZNF705A, ZNF208, CHST6, MCF2, ADAMTS7P4, C2orf81, RP11-613H2.1, LGALS17A, PRR23C, GUSBP3, PLGLB2, TRGV1, ANTXRLP1, FAM231D, ADAM21, PCBP2P1, VPS11, A1BG,
RP11-474N8.9, ZNF737, CABP1, RP11-815J4.6, AK9, MRPS31P5, RP11-834C11.7, ZNF716, PPP1R2, FTLP10, RP11-381O7.3, RP11-645C24.4, SVIL2P, PLEKHD1, RPL23AP51, RP11-548B3.3, GUSBP5, RP11-15H20.8, RPS15P5, RPL23AP32, RP1-274L7.4, TTYH2, ZNF506, ANKRD20A17P, OPRD1,
RP11-343C2.9, BP-2171C21.2, SMIM10L2B, RSU1P3, CTD-2542C24.2, LRRC57, NUP210P3, RP11-156G14.6, COQ10A, STK33P1, RP11-113C12.4, BAHD1, AQP2, RP11-346J10.2, GALNTL5, OR7E13P, FAM238A, PDZK1P1, GXYLT1P4, BMS1P7, IGHVII-23-1, FAM78B, RP11-403I13.4, CTC-250P20.2, RP11-458D21.5,
ACSM4, AC008280.1, RP11-23J9.7, RP11-848G14.2, EVX2, WASHC2FP, HGFAC, CCDC158, CLDND1, TNNI3K, RPL23AP78, PARGP1, ZNF549, RP11-382B18.5, UGT2B27P, BCRP1, TRIM26BP, AC096579.13, RP11-100G15.12, AC055876.1, ZBTB8A, SMIM8, MRPL35P3, CA6, CTD-2285G11.1,
CCDC180, HCG22, FUT4, RP11-15B24.3, GOLGA8M, OR5BK1P, GPR79P, OR52H2P, RP11-166N6.3, RP11-84A14.6, OR6U2P, TAS2R12P, OR2A42, C14orf180, DRAXIN, AC004967.7, RP11-741G21.1, PZP2P, DEFB109B, CLDN34, IRF5P1, AC093063.2, RP11-477J21.2, PTP4A1P6, CCL27
